# Nfia (nuclear factor I/A)

Organism: Mus musculus
Source: RegNetwork

Targets (2):
- Mbp (myelin basic protein)
- Col1a2 (collagen, type I, alpha 2)
